barrel cortex
Mus musculus, Alliance of Genome Resources curated wild-type expression

Identifier: EMAPA:35163
Parent terms: part of primary somatosensory cortex
Aspect: anatomical structure

Genes expressed here (18):
- Btg3 (BTG anti-proliferation factor 3): (TS28, RNA in situ) PMID:22623674
- Cdh8 (cadherin 8): (TS27, RNA in situ) PMID:21060110
- Cntn5 (contactin 5): (TS28, RNA in situ) PMID:28346043
- Efna5 (ephrin A5): (TS27, RNA in situ) PMID:21060110
- Epha5 (Eph receptor A5): (TS28, knock-in reporter) PMID:19326470; (TS28, RNA in situ) PMID:19326470
- Gap43 (growth associated protein 43): (TS28, RNA in situ) PMID:24262147
- Lhx2 (LIM homeobox protein 2): (TS27, RNA in situ) PMID:21060110
- Lsamp (limbic system-associated membrane protein): (TS28, knock-in reporter) PMID:24633737; (TS28, RNA in situ) PMID:24633737
- Omg (oligodendrocyte myelin glycoprotein): (TS28, immunohistochemistry) PMID:19892785
- Plcl2 (phospholipase C-like 2): (TS28, RNA in situ) PMID:22623674
- Pvalb (parvalbumin): (TS28, immunohistochemistry) PMID:28346043
- Rorb (RAR-related orphan receptor beta): (TS27, RNA in situ) PMID:21060110
- Satb1 (special AT-rich sequence binding protein 1): (TS27, immunohistochemistry) PMID:22623674; (TS28, RNA in situ) PMID:22623674; 1 more
- Slc17a6 (solute carrier family 17 (sodium-dependent inorganic phosphate cotransporter), member 6): (TS28, immunohistochemistry) PMID:29099309
- Slc6a4 (solute carrier family 6 (neurotransmitter transporter, serotonin), member 4): (TS28, immunohistochemistry) PMID:19625505; (TS28, immunohistochemistry) PMID:22623674; 4 more
- Tbc1d5 (TBC1 domain family, member 5): (TS28, RNA in situ) PMID:22623674
- Tnc (tenascin C): (TS28, immunohistochemistry) PMID:2479585; (TS27, immunohistochemistry) PMID:2479585
- Unc5d (unc-5 netrin receptor D): (TS28, RNA in situ) PMID:21216843
